Organism: Mus musculus
Source: Gene Ontology annotations
Aspect: molecular function
Evidence codes: EXP inferred from experiment; IBA biological aspect of ancestor; IDA direct assay; IEA electronic annotation; IMP mutant phenotype; ISO sequence orthology

Genes annotated directly (3):
- Samd8 (sterile alpha motif domain containing 8): enables, IBA
- Sgms1: enables, IMP PMID:14976195; IDA PMID:27892528; IEA; IBA; 1 more
- Sgms2: enables, EXP PMID:22580896; IMP PMID:25667419; IDA PMID:27892528; IEA; 2 more

GO term: sphingomyelin synthase activity
Catalysis of the reaction: 1,2-diacyl-sn-glycero-3-phosphocholine + ceramide = 1,2-diacyl-sn-glycerol + sphingomyelin.
Identifier: GO:0033188
Parent terms: is a phosphotransferase activity, for other substituted phosphate groups
